Organism: Mus musculus
Source: miEAA, miRWalk Diseases mature

microRNAs (1):
- mmu-miR-140-5p

microRNA set: Osteoarthritis
